microRNA set: Non-alcoholic fatty liver disease
Species: Homo sapiens
Database: miEAA, MNDR precursor

microRNAs (27):
- hsa-mir-30a
- hsa-mir-200c
- hsa-mir-451a
- hsa-mir-122
- hsa-mir-154
- hsa-mir-17
- hsa-mir-27b
- hsa-mir-30d
- hsa-mir-16-1
- hsa-let-7c
- hsa-mir-26a-1
- hsa-let-7d
- hsa-mir-132
- hsa-let-7b
- hsa-mir-21
- hsa-mir-34a
- hsa-let-7e
- hsa-mir-187
- hsa-mir-126
- hsa-mir-31
- hsa-mir-10b
- hsa-mir-130a
- hsa-mir-183
- hsa-mir-140
- hsa-mir-29c
- hsa-mir-95
- hsa-mir-22
